Organism: Homo sapiens
Source: Human Protein Atlas

Genes (363):
- ABCB5: (group enriched, 29.6 pTPM)
- ABCD1: (cancer enhanced, 73.6 pTPM)
- ACER1 (alkaline ceramidase 1): (cancer enhanced, 3.3 pTPM)
- ACP7: (group enriched, 1.6 pTPM)
- AEBP1: (cancer enhanced, 691.4 pTPM)
- AHRR (aryl hydrocarbon receptor repressor): (cancer enhanced, 4.3 pTPM)
- ALDH1A3: (group enriched, 78.4 pTPM)
- ALK: (group enriched, 2.9 pTPM)
- ALOX12B: (group enriched, 9.1 pTPM)
- ALOXE3: (cancer enhanced, 2.6 pTPM)
- ALX1: (cancer enriched, 30.5 pTPM)
- ANGPTL7: (cancer enriched, 32.0 pTPM)
- ANKRD30B: (group enriched, 1.2 pTPM)
- AP1S2: (group enriched, 188.9 pTPM)
- APOD: (cancer enriched, 4040.5 pTPM)
- ARSI: (cancer enhanced, 17.4 pTPM)
- ASB11: (group enriched, 3.5 pTPM)
- ASPNAT: (cancer enhanced, 22.8 pTPM)
- ASPRV1: (group enriched, 53.7 pTPM)
- ATP10A: (cancer enhanced, 11.9 pTPM)
- BCHE: (group enriched, 40.4 pTPM)
- BCL2A1: (cancer enhanced, 100.3 pTPM)
- BIRC7: (cancer enriched, 144.5 pTPM)
- BMP8B: (cancer enhanced, 13.7 pTPM)
- BMX: (cancer enhanced, 5.2 pTPM)
- BPIFC: (group enriched, 4.2 pTPM)
- C10orf90: (cancer enriched, 19.5 pTPM)
- C8orf48: (cancer enhanced, 4.2 pTPM)
- CA14: (cancer enriched, 91.4 pTPM)
- CABLES1: (cancer enriched, 99.1 pTPM)
- CALML3: (group enriched, 171.9 pTPM)
- CALML5: (cancer enhanced, 342.4 pTPM)
- CAPN3: (cancer enriched, 294.9 pTPM)
- CASP14: (group enriched, 82.3 pTPM)
- CCL27 (C-C motif chemokine ligand 27): (cancer enhanced, 3.1 pTPM)
- CCN3: (cancer enriched, 111.7 pTPM)
- CCN5: (cancer enhanced, 50.7 pTPM)
- CDH19: (cancer enriched, 30.7 pTPM)
- CDK15: (cancer enhanced, 1.1 pTPM)
- CDK2: (cancer enhanced, 224.5 pTPM)
- CDK5R1: (cancer enhanced, 23.8 pTPM)
- CDSN: (cancer enriched, 42.8 pTPM)
- CLCN7 (Cl-/H+ antiporter 7): (cancer enhanced, 150.2 pTPM)
- CLDN14: (group enriched, 5.1 pTPM)
- CMTM5: (group enriched, 21.2 pTPM)
- CNIH3: (group enriched, 25.0 pTPM)
- COL11A2: (cancer enriched, 5.1 pTPM)
- COL19A1: (cancer enhanced, 1.1 pTPM)
- COL2A1: (group enriched, 14.8 pTPM)
- COLGALT2: (group enriched, 10.0 pTPM)
- CORO2B: (group enriched, 43.4 pTPM)
- CPN1: (group enriched, 23.6 pTPM)
- CRTAC1: (group enriched, 98.8 pTPM)
- CSAG1 (chondrosarcoma associated gene 1): (cancer enhanced, 27.2 pTPM)
- CSPG4: (cancer enhanced, 124.1 pTPM)
- CT55: (cancer enhanced, 1.2 pTPM)
- CTAG2: (cancer enhanced, 25.4 pTPM)
- CTXND1: (cancer enhanced, 14.9 pTPM)
- CYGB: (cancer enhanced, 91.7 pTPM)
- CYP4F22: (group enriched, 6.8 pTPM)
- CYTH3: (cancer enriched, 92.7 pTPM)
- CYTL1: (group enriched, 38.2 pTPM)
- DAAM2: (group enriched, 57.4 pTPM)
- DCT: (cancer enriched, 338.3 pTPM)
- DEFB4B: (cancer enhanced, 6.7 pTPM)
- DIPK1C: (group enriched, 18.3 pTPM)
- DIRAS1 (DIRAS family GTPase 1): (cancer enhanced, 25.2 pTPM)
- DLL3: (cancer enhanced, 26.8 pTPM)
- DMKN: (cancer enhanced, 453.2 pTPM)
- DNAI3: (group enriched, 7.8 pTPM)
- DNASE2B: (group enriched, 5.7 pTPM)
- DPEP3: (group enriched, 7.9 pTPM)
- DSC1: (group enriched, 6.2 pTPM)
- DSG1: (group enriched, 20.3 pTPM)
- DUSP4: (cancer enhanced, 87.1 pTPM)
- ECM1: (cancer enhanced, 275.3 pTPM)
- EDNRB: (cancer enhanced, 284.6 pTPM)
- EFR3B: (cancer enhanced, 10.9 pTPM)
- EGFL8: (cancer enriched, 24.2 pTPM)
- ELOVL2: (group enriched, 22.7 pTPM)
- ELSPBP1: (cancer enhanced, 1.7 pTPM)
- EMP3: (cancer enhanced, 922.3 pTPM)
- EN2: (cancer enhanced, 10.1 pTPM)
- ENSG00000198211: (cancer enhanced, 2.9 pTPM)
- ENSG00000254979: (cancer enhanced, 5.4 pTPM)
- ENSG00000258881: (cancer enhanced, 1.0 pTPM)
- ENSG00000260861: (cancer enhanced, 2.3 pTPM)
- ENSG00000285526: (cancer enhanced, 9.9 pTPM)
- ENTHD1: (cancer enriched, 12.1 pTPM)
- ETV5 (ETS variant transcription factor 5): (cancer enhanced, 110.9 pTPM)
- EXTL1: (cancer enriched, 37.9 pTPM)
- FAM167B: (cancer enhanced, 82.3 pTPM)
- FAM178B: (cancer enhanced, 18.6 pTPM)
- FCRLA: (cancer enriched, 107.8 pTPM)
- FGFBP2: (group enriched, 35.0 pTPM)
- FLG: (cancer enriched, 27.5 pTPM)
- FLG2 (filaggrin 2): (cancer enriched, 13.6 pTPM)
- FMN1: (cancer enriched, 52.2 pTPM)
- FOXD3: (group enriched, 14.9 pTPM)
- FSTL5: (cancer enriched, 3.3 pTPM)
- FXYD7: (group enriched, 6.9 pTPM)
- FZD9: (cancer enriched, 9.6 pTPM)
- GAB2: (cancer enhanced, 63.0 pTPM)
- GABRA5: (group enriched, 1.6 pTPM)
- GAGE12B: (cancer enhanced, 90.9 pTPM)
- GAGE12C: (cancer enhanced, 32.1 pTPM)
- GAGE12D: (cancer enhanced, 32.1 pTPM)
- GAGE12H: (cancer enhanced, 27.7 pTPM)
- GAGE12J: (cancer enhanced, 21.5 pTPM)
- GAPDHS: (cancer enriched, 78.3 pTPM)
- GAS7: (cancer enriched, 132.9 pTPM)
- GDNF: (cancer enhanced, 3.2 pTPM)
- GJA3: (cancer enhanced, 4.7 pTPM)
- GJC3: (group enriched, 5.6 pTPM)
- GLUD2: (cancer enhanced, 2.7 pTPM)
- GMPR: (cancer enhanced, 185.5 pTPM)
- GNG2: (cancer enhanced, 53.4 pTPM)
- GNG7: (cancer enhanced, 34.7 pTPM)
- GPNMB: (cancer enhanced, 1218.5 pTPM)
- GPR143: (cancer enriched, 198.9 pTPM)
- GSDMA: (cancer enhanced, 10.4 pTPM)
- GYG2: (cancer enhanced, 71.4 pTPM)
- GYPC: (cancer enhanced, 387.0 pTPM)
- HHATL: (cancer enhanced, 33.2 pTPM)
- HMCN1: (cancer enriched, 77.1 pTPM)
- HPS5: (cancer enhanced, 22.6 pTPM)
- HRK: (cancer enhanced, 5.4 pTPM)
- HRNR: (cancer enhanced, 2.7 pTPM)
- HTR2B: (cancer enhanced, 6.5 pTPM)
- IGHV2OR16-5 (immunoglobulin heavy variable 2/OR16-5 (non-functional)): (cancer enhanced, 2.3 pTPM)
- IGLJ7: (cancer enhanced, 11.4 pTPM)
- IGSF11 (immunoglobulin superfamily member 11): (group enriched, 25.8 pTPM)
- IL12RB2: (cancer enhanced, 18.9 pTPM)
- INSC (INSC spindle orientation adaptor protein): (cancer enhanced, 5.4 pTPM)
- IRF4: (cancer enriched, 42.8 pTPM)
- IRX6: (cancer enhanced, 11.4 pTPM)
- ITGA10 (integrin subunit alpha 10): (cancer enriched, 12.4 pTPM)
- ITGB3: (cancer enhanced, 42.7 pTPM)
- ITIH6 (inter-alpha-trypsin inhibitor heavy chain family member 6): (cancer enriched, 18.0 pTPM)
- ITPKB: (cancer enhanced, 87.1 pTPM)
- IVL: (group enriched, 112.9 pTPM)
- KCNA2: (group enriched, 1.1 pTPM)
- KCNAB2: (cancer enriched, 108.9 pTPM)
- KCNJ13: (group enriched, 12.0 pTPM)
- KCNN2 (potassium calcium-activated channel subfamily N member 2): (group enriched, 10.4 pTPM)
- KIAA1549L: (cancer enhanced, 8.0 pTPM)
- KIAA1755: (cancer enhanced, 28.0 pTPM)
- KIF6: (group enriched, 3.9 pTPM)
- KLF14: (cancer enriched, 1.5 pTPM)
- KLHL38: (group enriched, 2.4 pTPM)
- KLK13 (kallikrein related peptidase 13): (group enriched, 26.6 pTPM)
- KLK5: (group enriched, 64.6 pTPM)
- KLK9: (group enriched, 10.8 pTPM)
- KPLCE: (group enriched, 12.4 pTPM)
- KPRP: (group enriched, 26.0 pTPM)
- KRT1: (group enriched, 862.0 pTPM)
- KRT10 (keratin 10): (cancer enhanced, 876.3 pTPM)
- KRT2: (cancer enriched, 47.0 pTPM)
- KRT6B: (group enriched, 934.8 pTPM)
- KRT6C: (group enriched, 583.4 pTPM)
- KRT78: (group enriched, 16.4 pTPM)
- KRT9: (cancer enriched, 46.8 pTPM)
- KRTAP19-1: (cancer enriched, 29.1 pTPM)
- KRTDAP: (group enriched, 575.5 pTPM)
- L1CAM: (cancer enhanced, 114.3 pTPM)
- LAMA1: (cancer enhanced, 10.4 pTPM)
- LCE1A: (cancer enriched, 21.0 pTPM)
- LCE1B: (cancer enriched, 10.6 pTPM)
- LCE1C: (cancer enriched, 41.6 pTPM)
- LCE1D (late cornified envelope 1D): (cancer enriched, 5.0 pTPM)
- LCE1E: (cancer enriched, 3.0 pTPM)
- LCE1F: (group enriched, 21.8 pTPM)
- LCE2A: (cancer enriched, 23.9 pTPM)
- LCE2B (late cornified envelope 2B): (cancer enriched, 26.1 pTPM)
- LCE2C: (cancer enriched, 23.0 pTPM)
- LCE2D (late cornified envelope 2D): (group enriched, 9.6 pTPM)
- LCE3C: (group enriched, 2.9 pTPM)
- LCE3D: (group enriched, 98.5 pTPM)
- LCE3E: (group enriched, 33.9 pTPM)
- LCE5A: (cancer enhanced, 1.2 pTPM)
- LCE6A: (cancer enriched, 9.4 pTPM)
- LEF1: (cancer enriched, 54.8 pTPM)
- LGI3 (leucine rich repeat LGI family member 3): (group enriched, 33.2 pTPM)
- LGI4 (leucine rich repeat LGI family member 4): (cancer enhanced, 33.4 pTPM)
- LHB: (cancer enhanced, 3.3 pTPM)
- LINGO2: (cancer enhanced, 1.4 pTPM)
- LOC128092248: (cancer enhanced, 2.9 pTPM)
- LORICRIN: (cancer enriched, 88.3 pTPM)
- LOXL3: (group enriched, 48.0 pTPM)
- LOXL4: (cancer enriched, 76.2 pTPM)
- LRRN4CL: (cancer enriched, 46.9 pTPM)
- LY6G6C: (cancer enhanced, 26.2 pTPM)
- LYPD3: (group enriched, 141.7 pTPM)
- LYST: (cancer enhanced, 14.0 pTPM)
- LZTS1: (cancer enhanced, 99.3 pTPM)
- MAD1L1: (cancer enhanced, 115.2 pTPM)
- MAGEA12: (cancer enhanced, 18.8 pTPM)
- MAGEA2B (MAGE family member A2B): (cancer enhanced, 5.3 pTPM)
- MAGEC1: (group enriched, 13.2 pTPM)
- MAGEC2: (cancer enhanced, 33.5 pTPM)
- MBP: (group enriched, 298.4 pTPM)
- MC1R: (cancer enriched, 81.1 pTPM)
- MCAM: (cancer enhanced, 309.5 pTPM)
- MCHR1: (group enriched, 4.3 pTPM)
- MCOLN3: (cancer enhanced, 12.9 pTPM)
- MDGA2 (MAM domain containing glycosylphosphatidylinositol anchor 2): (cancer enhanced, 1.9 pTPM)
- MELTF: (cancer enhanced, 129.7 pTPM)
- MFGE8: (cancer enhanced, 513.8 pTPM)
- MFSD12: (cancer enriched, 609.9 pTPM)
- MGAT5B: (cancer enhanced, 12.1 pTPM)
- MIA: (cancer enriched, 1375.4 pTPM)
- MINAR1: (cancer enhanced, 2.4 pTPM)
- MITF: (cancer enhanced, 98.6 pTPM)
- MIURF: (cancer enhanced, 2.7 pTPM)
- MLANA: (cancer enriched, 1242.1 pTPM)
- MMP17: (cancer enriched, 70.8 pTPM)
- MMP8: (cancer enriched, 10.1 pTPM)
- MOK (MOK protein kinase): (cancer enriched, 75.2 pTPM)
- MPZ: (cancer enriched, 111.6 pTPM)
- MRGPRX3: (cancer enhanced, 4.6 pTPM)
- MUC7: (group enriched, 4.8 pTPM)
- MYL10: (cancer enhanced, 1.6 pTPM)
- MYO5A (myosin VA): (cancer enhanced, 57.5 pTPM)
- MYOC: (cancer enriched, 21.4 pTPM)
- NAT16: (cancer enhanced, 5.0 pTPM)
- NCCRP1 (NCCRP1, F-box associated domain containing): (group enriched, 50.5 pTPM)
- NELL1: (cancer enhanced, 17.2 pTPM)
- NES: (cancer enhanced, 186.0 pTPM)
- NGFR: (cancer enhanced, 64.8 pTPM)
- NLGN1: (group enriched, 8.4 pTPM)
- NRG3: (cancer enhanced, 5.5 pTPM)
- NSG1: (cancer enriched, 238.2 pTPM)
- OCA2: (cancer enriched, 27.2 pTPM)
- OPRD1: (cancer enhanced, 2.5 pTPM)
- OR7A5: (cancer enhanced, 3.3 pTPM)
- OR7C1: (cancer enhanced, 2.6 pTPM)
- P2RX6: (cancer enhanced, 1.1 pTPM)
- P2RX7 (purinergic receptor P2X 7): (cancer enhanced, 30.4 pTPM)
- PAEP (progestagen associated endometrial protein): (cancer enriched, 804.5 pTPM)
- PAGE1: (cancer enhanced, 10.4 pTPM)
- PAGE5: (cancer enhanced, 41.0 pTPM)
- PARVB: (group enriched, 127.6 pTPM)
- PASD1 (PAS domain containing repressor 1): (cancer enhanced, 1.9 pTPM)
- PAX3: (cancer enriched, 49.4 pTPM)
- PCDHGA11: (cancer enhanced, 3.8 pTPM)
- PCDHGA12: (group enriched, 16.5 pTPM)
- PCDHGC3: (group enriched, 239.0 pTPM)
- PHACTR1: (cancer enriched, 70.9 pTPM)
- PI15: (group enriched, 14.3 pTPM)
- PIR: (cancer enhanced, 142.5 pTPM)
- PKNOX2: (cancer enhanced, 26.5 pTPM)
- PLA1A: (cancer enhanced, 120.8 pTPM)
- PLA2G4D: (group enriched, 3.1 pTPM)
- PLOD3: (cancer enhanced, 441.9 pTPM)
- PLP1: (group enriched, 248.3 pTPM)
- PLXNC1: (cancer enhanced, 51.1 pTPM)
- PMEL: (cancer enriched, 7481.2 pTPM)
- POPDC3: (cancer enhanced, 3.4 pTPM)
- POU3F1: (cancer enhanced, 6.7 pTPM)
- PPT2: (cancer enhanced, 21.1 pTPM)
- PRAME: (cancer enhanced, 192.8 pTPM)
- PRKG2: (cancer enhanced, 7.1 pTPM)
- PRSS33: (cancer enhanced, 11.9 pTPM)
- PSAPL1: (cancer enhanced, 2.4 pTPM)
- PTCHD4: (group enriched, 1.6 pTPM)
- QPCT (glutaminyl-peptide cyclotransferase): (cancer enhanced, 226.5 pTPM)
- RAB38: (cancer enhanced, 121.4 pTPM)
- RDH12: (cancer enhanced, 9.8 pTPM)
- RDH8: (cancer enriched, 6.1 pTPM)
- RENBP: (cancer enhanced, 123.0 pTPM)
- RGS20 (regulator of G protein signaling 20): (cancer enhanced, 20.0 pTPM)
- RLBP1: (group enriched, 15.5 pTPM)
- ROPN1: (cancer enriched, 26.0 pTPM)
- ROPN1B: (cancer enriched, 41.8 pTPM)
- RTL1: (cancer enhanced, 2.6 pTPM)
- RUNX3: (cancer enhanced, 44.6 pTPM)
- RXRG: (group enriched, 55.9 pTPM)
- S100A1: (cancer enhanced, 2441.2 pTPM)
- S100A7: (cancer enhanced, 1553.0 pTPM)
- S100A7A: (cancer enhanced, 19.5 pTPM)
- S100B: (group enriched, 1223.7 pTPM)
- SBSN: (group enriched, 392.4 pTPM)
- SCML4: (cancer enhanced, 6.2 pTPM)
- SDC3: (group enriched, 236.8 pTPM)
- SDCBP (syndecan binding protein): (cancer enhanced, 775.0 pTPM)
- SEPTIN3: (group enriched, 23.1 pTPM)
- SERPINA12: (group enriched, 4.6 pTPM)
- SERPINB12: (group enriched, 4.4 pTPM)
- SERPINE2: (cancer enriched, 1674.4 pTPM)
- SFRP1: (cancer enhanced, 68.4 pTPM)
- SGCD: (cancer enriched, 20.4 pTPM)
- SHC4: (cancer enhanced, 18.9 pTPM)
- SLC16A6 (solute carrier family 16 member 6): (group enriched, 20.3 pTPM)
- SLC24A4: (cancer enhanced, 2.3 pTPM)
- SLC24A5: (cancer enriched, 101.9 pTPM)
- SLC27A3: (cancer enhanced, 53.2 pTPM)
- SLC35F1: (group enriched, 6.8 pTPM)
- SLC38A8: (group enriched, 9.7 pTPM)
- SLC45A2: (cancer enriched, 97.5 pTPM)
- SLC5A4: (cancer enriched, 10.4 pTPM)
- SLC6A15 (solute carrier family 6 member 15): (group enriched, 23.1 pTPM)
- SLC6A17: (cancer enriched, 27.7 pTPM)
- SLC7A5: (cancer enhanced, 327.6 pTPM)
- SNCA: (cancer enriched, 289.9 pTPM)
- SNX32: (group enriched, 2.5 pTPM)
- SORCS1: (cancer enhanced, 8.2 pTPM)
- SOX1: (cancer enhanced, 2.0 pTPM)
- SOX10: (cancer enriched, 542.0 pTPM)
- SOX5: (cancer enhanced, 8.9 pTPM)
- SPATS1 (spermatogenesis associated serine rich 1): (group enriched, 2.9 pTPM)
- SPRR2G: (group enriched, 255.4 pTPM)
- SPRR5: (group enriched, 9.5 pTPM)
- SRPX: (group enriched, 120.3 pTPM)
- ST3GAL4: (cancer enhanced, 214.1 pTPM)
- ST3GAL6: (cancer enhanced, 39.7 pTPM)
- ST6GALNAC2: (cancer enhanced, 93.8 pTPM)
- ST8SIA1: (cancer enhanced, 6.1 pTPM)
- STEAP1B: (cancer enhanced, 17.2 pTPM)
- STK32A (serine/threonine kinase 32A): (cancer enhanced, 25.6 pTPM)
- STXBP1: (cancer enhanced, 105.2 pTPM)
- SUSD5: (cancer enhanced, 10.9 pTPM)
- SYNGR1: (cancer enhanced, 103.2 pTPM)
- TBC1D16: (cancer enriched, 127.9 pTPM)
- TBC1D7: (cancer enhanced, 165.7 pTPM)
- TEKTIP1: (cancer enhanced, 29.1 pTPM)
- TEX13C: (cancer enhanced, 1.2 pTPM)
- TFAP2A: (cancer enhanced, 159.5 pTPM)
- TMCC2: (cancer enhanced, 11.2 pTPM)
- TMEM229B: (cancer enhanced, 32.9 pTPM)
- TMPRSS9: (cancer enhanced, 2.8 pTPM)
- TP53TG3B: (cancer enhanced, 1.3 pTPM)
- TP53TG3D: (cancer enhanced, 1.1 pTPM)
- TPCN2: (cancer enhanced, 24.1 pTPM)
- TRAJ20: (cancer enhanced, 2.0 pTPM)
- TRAJ30: (cancer enhanced, 1.9 pTPM)
- TRAJ33: (group enriched, 2.1 pTPM)
- TRAJ4: (cancer enhanced, 3.0 pTPM)
- TRAJ42: (group enriched, 3.3 pTPM)
- TRAJ53: (cancer enhanced, 1.3 pTPM)
- TRIB2: (cancer enhanced, 171.4 pTPM)
- TRIM48: (cancer enhanced, 1.5 pTPM)
- TRIM51: (cancer enriched, 8.3 pTPM)
- TRIM63: (cancer enriched, 68.8 pTPM)
- TRPM1: (cancer enriched, 35.9 pTPM)
- TRPV2: (cancer enriched, 162.4 pTPM)
- TSPAN10: (cancer enriched, 139.8 pTPM)
- TTYH2: (group enriched, 58.9 pTPM)
- TUBA8: (cancer enhanced, 16.4 pTPM)
- TUBB4A: (group enriched, 232.4 pTPM)
- TYR (tyrosinase): (cancer enriched, 765.2 pTPM)
- TYRP1: (cancer enriched, 672.2 pTPM)
- UBAP1L: (cancer enriched, 4.3 pTPM)
- UCN2: (cancer enriched, 36.7 pTPM)
- VAT1: (cancer enhanced, 615.3 pTPM)
- VCX2: (cancer enhanced, 1.1 pTPM)
- VCY: (cancer enhanced, 10.0 pTPM)
- VCY1B: (cancer enriched, 29.2 pTPM)
- VGF: (cancer enriched, 472.9 pTPM)
- WFDC12: (group enriched, 32.4 pTPM)
- WNK4: (group enriched, 9.2 pTPM)
- ZNF106: (cancer enhanced, 56.1 pTPM)
- ZNF280A: (cancer enhanced, 1.3 pTPM)
- ZNF697: (cancer enhanced, 19.2 pTPM)

Gene class: Elevated expression in Skin Cutaneous Melanoma (TCGA) (cancer)
